proteinuria
Homo sapiens, Harmonizome dataset DISEASES Text-mining Gene-Disease Association Evidence Scores

Set type: disease
Association: gene-disease associations from automated text-mining of biomedical literature
Measurement: association by text-mining

Genes (566):
ALB, NPHS1, ACE, NPHS2, CD79A, LRP2, SYNPO, B2M, FBXL20, CLCN5, CD2AP, REN, PIGA, CUBN, LYZ, TGFB1, MPV17, FN1, CABIN1, KIRREL1, EDA, TRIAP1, ACTN4, CD59, THY1,
INS, CD55, TF, FLT1, CST3, CCL2, C3, CRP, AGT, NR3C2, WT1, PGF, COL4A3, GLA, LCAT, LCN2, CD4, VEGFA, HP, HPR, RARA, COL4A5, HAVCR1, COL4A4, APOB,
PLA2R1, MTOR, TRPC6, MPO, CCN2, SOD2, EDN1, NOS3, PRTN3, AGTR1, AMBP, FTH1, DECR1, ICAM1, CAT, LPA, SERPINC1, OCRL, PCNA, SPP1, GOT2, GGT1, CYLD, PTPRO, CES5A,
EDNRA, FTL, ALPP, SERPINE1, ALPG, ALPL, PTH, APOE, KNG1, APOL1, ATP6AP2, SAA1, TNF, SPG7, NR3C1, HPSE, TNS2, HBA2, HSP90AA1, ANXA7, PPARG, NPPA, SERPINB7, UMOD, HBA1,
SGK1, TJP1, CD68, GPX1, IL6, HMOX1, PIGN, MYH9, GPX5, GPX4, CYCS, TTR, DPAGT1, SMAD2, SDC2, MME, CD44, CFP, MN1, CSN1S1, F3, CBLIF, LEP, GC, GOT1,
EVL, PLG, BMP7, TNFSF13B, APOA1, SMAD7, HPX, ILK, MYO1E, RAC1, IRX2-DT, SMPDL3B, LPL, DNAH8, NOX4, F2, VCAM1, IL1B, IFNA1, PLA2G1B, RAC3, KIRREL2, DDN, PLCE1, APOA2,
IL10, COG2, VWF, MIR192, FGF23, C1GALT1, LMX1B, SAA2, MMP2, ACE2, AKR1B1, SELP, C1GALT1C1, MAGI1, PDGFB, APCS, LAMA5, CTSL, LAP3, KIRREL3, TMEM176A, G6PD, STOX1, CLIC5, IGF1,
CLCNKB, CNDP1, MB, HMGCR, NID1, HLA-C, CYBA, FYN, CASP3, TIMP1, ZHX1, LAMB2, MMP9, TSPO, CR1, CFHR5, DDR1, KYAT1, FOXP3, THBS1, HLA-DRB1, EZR, PTGS2, HLA-A, SREBF1,
SLC6A7, ELMO1, CD19, PEX11A, KDR, VCL, CASR, TNFRSF1B, IL2, CLCN3, MLX, GNS, THBD, PAX2, CD80, CMIP, ZHX3, H1-1, SMAD3, SREBF2, CD5, APOC3, TLR9, DUOX1, SCGB1A1,
CYP11B2, VDR, PIGF, GALK2, ANGPTL4, AQP2, PKD1P6, PIK3C2A, DUOX2, NOS2, AKT1, KL, GSN, CD40, PKD1, INF2, FGF2, CDR1, F8, MGAM, GCM1, ITGAM, CCR1, AHSG, IGLL1,
ADAMTS13, POMC, PPBP, AFF2, SERPINF2, ADM, CXCL16, MEFV, SEBOX, ENPEP, SLC3A2, CHN2, FCGR3A, EPO, AQP1, PPIG, NOTCH1, CFH, PODXL, PDXP, C8B, HBEGF, CCR5, NDST1, RALGPS1,
PLAU, CCR2, FRMD3, CLDN16, MGP, SV2B, CYGB, RAPGEF1, ELANE, ITGA4, IL4, DPP4, SLC24A3, PROS1, IL18, CR2, CP, NLRP3, PLEKHH2, COX5A, SRY, PAXIP1, ERAS, GUSB, KCNJ1,
GAPDH, RNASEH2A, CD34, LEPR, FCGRT, SLC9A3, SMPD1, ACTL7B, IL1RN, TLR3, HIF1A, SLK, MUC20, ACTB, DLL1, GGT2P, HSPG2, CD58, TLR7, LACTB, GLB1, ITGB2, APOH, EPHX2, CSH1,
TNFRSF12A, GSTA1, GPX3, GSR, TCN2, CXCL8, CD48, HELB, PIGM, ALOX5, SERPINB8, EYA1, PON1, IL2RA, CD163, ESAM, ADIPOQ, ACTG1, HBE1, PIGG, SLC9C1, SNRPB2, CD40LG, SERPINA4, EMP1,
GSTA3, GSTA2, ZEB2, GSTA4, IFNA2, C5, SCNN1B, CHST12, CNDP2, WWP2, ENTPD1, HDAC7, CEACAM8, MLXIPL, HMGB1, LY6E, AMPD2, BMP5, B3GNT3, ROMO1, DPM2, PDPN, CD300LG, CELSR3, TNFRSF6B,
ANGPT2, CTSB, XDH, PXN, CSGALNACT1, TIMP2, CXCR3, CYP7A1, STAT3, PRSS8, DNTT, CDKN1C, IGSF5, ARHGDIA, HERC4, MTHFR, SYNJ1, PTPRU, CARD17P, ARHGEF12, CTLA4, PIGC, PPARA, ANGPTL3, GAN,
ATP2B1, SALL2, BAX, CETP, OLR1, SCNN1A, UFL1, UBE2W, EHD4, CMA1, PIGP, PGC, ACTR3, JUN, TBX1, CYP4V2, MIF, CSH2, FBLL1, AOC3, TLR4, SELE, SEMA3A, FDCSP, KLF15,
NFAT5, KCMF1, CDH1, GALNT2, CFB, AGER, ACTL7A, ARL4C, TBXAS1, MMP16, STOM, TNFRSF1A, CTNS, ZNF436, HOPX, SCARB1, CORIN, NLRP12, OSCAR, SLC12A1, FBL, CCL5, HLA-B, H2AC20, H2AC18,
H2AC19, CD46, RND2, NR1H4, F9, MMP12, APOA4, DICER1, EGFR, PTPRC, CD86, LATS2, SLC35A1, RBP4, LIG3, LRRC7, RBMS1, PTAFR, PFKM, SERPINA7, TUB, TMEM176B, SH3GL2, CLCN4, FGD1,
CD38, AVP, CXCL10, F5, ADD1, PTGDS, GRB2, TMPO, ENSA, TGFB3, PIGH, NEUROD1, ADRA1D, MAPK3, CASK, SRC, KCTD7, RALB, NOSTRIN, HYOU1, SLC12A3, C5AR1, FCGR2A, MCTP2, TRPV5,
NAAA, BSND, CHD2, NDUFA5, CDC42, CTSS, TGFBR2, IQGAP1, SLC3A1, CDSN, GET1, PLAT, NT5C, PSMA2, ANXA5, IGLL5, KIF20B, CTBS, CDIPT, ARHGAP35, HMGA2, HIPK2, LAMC1, ENAH, MNX1,
JAG1, DDOST, SLC9B2, ACHE, ACKR5, RAB5A, C1S, EHD3, LCA10, HLA-DMA, ANO1, CD52, C5AR2, SEMA7A, RHCE, LIF, KRT84, PKLR, PLA2G2A, RHD, C2, KEL, PKM, KIF5B, KLRK1,
LONP1, FYB1, KIR2DL2, CDH11, RARS1, RPIA, HPN, KIR3DL1, GYPA, NFIA, CHRM3, NTF4, CRLF1, PMS1, BTC, IGHV4-39
